Organism: Caenorhabditis elegans
Source: TransmiR v3, ChIP-seq

Level 1: binding at a predicted promoter (12):
- cel-mir-1830
- cel-mir-2216
- cel-mir-2221
- cel-mir-239a
- cel-mir-243
- cel-mir-246
- cel-mir-249
- cel-mir-354
- cel-mir-356a
- cel-mir-4929
- cel-mir-52
- cel-mir-60

Level 2: binding at a promoter supported by high-throughput data (4):
- cel-mir-2215
- cel-mir-54
- cel-mir-55
- cel-mir-56

Transcription factor: ztf-4 (RRM domain-containing protein)
